Relations of Homo sapiens COX17 in MSigDB transcription factor motif sets, through Pathway Commons

COX17 has its expression controlled by ELK1; ETS1; ETS2; GABPA; GABPB2; STAT6.